microRNA set: RFX5
Species: Homo sapiens
Database: miEAA, TransmiR Transcription factors precursor

microRNAs (230):
hsa-mir-24-1, hsa-mir-4423, hsa-mir-640, hsa-mir-8066, hsa-mir-4517, hsa-mir-1255a, hsa-mir-301b, hsa-mir-6804, hsa-mir-4655, hsa-mir-7109, hsa-mir-8086, hsa-mir-107, hsa-mir-4308, hsa-mir-212, hsa-mir-6511a-2, hsa-mir-6778, hsa-mir-6829, hsa-mir-21, hsa-mir-6747, hsa-mir-181d, hsa-mir-1252, hsa-mir-4485, hsa-mir-3160-1, hsa-mir-3916, hsa-mir-93,
hsa-mir-4479, hsa-mir-658, hsa-mir-4729, hsa-mir-4646, hsa-mir-4521, hsa-mir-4520-2, hsa-mir-4642, hsa-mir-6514, hsa-mir-6515, hsa-mir-6812, hsa-mir-2278, hsa-mir-6796, hsa-mir-3181, hsa-mir-3198-2, hsa-mir-3648-2, hsa-mir-6800, hsa-mir-1908, hsa-mir-4453, hsa-mir-23b, hsa-mir-8055, hsa-mir-548an, hsa-mir-6759, hsa-mir-346, hsa-mir-4512, hsa-mir-6752,
hsa-mir-5088, hsa-mir-4748, hsa-mir-4691, hsa-mir-30b, hsa-mir-4667, hsa-mir-4640, hsa-mir-3175, hsa-mir-10525, hsa-mir-548ao, hsa-mir-6791, hsa-mir-5004, hsa-mir-181c, hsa-mir-4666a, hsa-mir-7706, hsa-mir-2110, hsa-mir-6767, hsa-mir-942, hsa-mir-1250, hsa-mir-454, hsa-mir-3162, hsa-mir-5009, hsa-mir-3115, hsa-mir-449c, hsa-mir-4779, hsa-mir-6749,
hsa-mir-6766, hsa-mir-7113, hsa-mir-4451, hsa-mir-597, hsa-mir-4706, hsa-mir-3940, hsa-mir-4999, hsa-mir-7976, hsa-mir-601, hsa-mir-6839, hsa-mir-7847, hsa-mir-4687, hsa-mir-3136, hsa-mir-330, hsa-mir-637, hsa-mir-10393, hsa-mir-5094, hsa-mir-190a, hsa-mir-6719, hsa-mir-663a, hsa-mir-7-3, hsa-mir-6783, hsa-mir-4735, hsa-mir-130b, hsa-mir-338,
hsa-mir-132, hsa-mir-149, hsa-mir-4506, hsa-mir-6833, hsa-mir-935, hsa-mir-7150, hsa-mir-4680, hsa-mir-4800, hsa-mir-215, hsa-mir-6784, hsa-mir-1180, hsa-mir-4796, hsa-mir-4444-1, hsa-mir-4452, hsa-mir-194-1, hsa-mir-548l, hsa-mir-30a, hsa-mir-30c-1, hsa-mir-4466, hsa-mir-6529, hsa-mir-3153, hsa-mir-6511a-3, hsa-mir-641, hsa-mir-3158-1, hsa-mir-2116,
hsa-mir-4709, hsa-mir-548f-1, hsa-mir-638, hsa-mir-1255b-2, hsa-mir-1288, hsa-mir-1181, hsa-mir-4442, hsa-mir-7114, hsa-mir-635, hsa-mir-3163, hsa-mir-1291, hsa-mir-185, hsa-mir-3652, hsa-mir-4525, hsa-mir-4727, hsa-mir-3193, hsa-mir-27b, hsa-mir-3165, hsa-mir-3140, hsa-mir-3614, hsa-mir-4511, hsa-mir-3529, hsa-mir-6855, hsa-mir-3122, hsa-mir-4307,
hsa-mir-3655, hsa-mir-3649, hsa-mir-1290, hsa-mir-5191, hsa-mir-6751, hsa-mir-4690, hsa-mir-6069, hsa-mir-106b, hsa-mir-30c-2, hsa-mir-10396a, hsa-mir-639, hsa-mir-6737, hsa-mir-6729, hsa-mir-181a-2, hsa-mir-449a, hsa-mir-4721, hsa-mir-6516, hsa-mir-6840, hsa-mir-4258, hsa-mir-3134, hsa-mir-6770-2, hsa-mir-29c, hsa-mir-4757, hsa-mir-548s, hsa-mir-3158-2,
hsa-mir-1307, hsa-mir-181b-2, hsa-mir-12136, hsa-mir-554, hsa-mir-770, hsa-mir-3143, hsa-mir-6762, hsa-mir-6750, hsa-mir-148b, hsa-mir-657, hsa-mir-4756, hsa-mir-628, hsa-mir-22, hsa-mir-4653, hsa-mir-6832, hsa-mir-6793, hsa-mir-6825, hsa-mir-4786, hsa-mir-6891, hsa-mir-6857, hsa-mir-6878, hsa-mir-29b-2, hsa-mir-6803, hsa-mir-3124, hsa-mir-301a,
hsa-mir-3646, hsa-mir-25, hsa-mir-6745, hsa-mir-30d, hsa-mir-4427, hsa-mir-6721, hsa-mir-4695, hsa-mir-4793, hsa-mir-6794, hsa-mir-1178, hsa-mir-7856, hsa-mir-6081, hsa-mir-5706, hsa-mir-6501, hsa-mir-449b, hsa-mir-5187, hsa-mir-761, hsa-mir-581, hsa-mir-6802, hsa-mir-922, hsa-mir-30e, hsa-mir-6883, hsa-mir-548e, hsa-mir-4672, hsa-mir-629,
hsa-mir-3146, hsa-mir-101-2, hsa-mir-339, hsa-mir-568, hsa-mir-5682
